Organism: Mus musculus
Source: miEAA, miRWalk GO mature

microRNAs (19):
mmu-miR-541-5p mmu-miR-19b-3p mmu-miR-124-3p mmu-miR-181a-5p mmu-miR-205-5p mmu-miR-9-5p mmu-miR-223-3p mmu-miR-190a-5p mmu-miR-758-3p mmu-miR-24-3p mmu-miR-149-5p mmu-miR-30e-5p mmu-miR-7b-5p mmu-miR-425-5p mmu-miR-297a-5p mmu-miR-301b-3p mmu-miR-26a-5p mmu-miR-15a-5p mmu-let-7b-5p

microRNA set: GO0015662 atpase activity coupled to transmembrane movement of ions phosphorylative mechanism
